Organism: Mus musculus
Source: Mouse Genome Informatics, Mammalian Phenotype annotations of single-gene genotypes

Genes whose perturbation gives this phenotype (1):
- Sh3bp2 (SH3-domain binding protein 2): Sh3bp2<tm1.1Ics>/Sh3bp2<tm1.1Ics> PMID:25705883

Phenotype: head/neck swellings
appearance of abnormal enlargements of all descriptions (hard, soft, different shapes etc) under the skin in the head/neck region
Identifier: MP:0013123
Parent terms: is a swellings
